Gene set: PMC5982769 F1
Species: Homo sapiens
Database: Enrichr library PFOCR Pathways 2023
Study: PMC5982769
Set type: genes read from a pathway figure of a published paper
Resource: https://pfocr.wikipathways.org/

Genes (25):
ATF2, BCL10, BCL6, BCR, BLNK, BTK, CBL, CD19, CD22, CD40, CDC42, CRAT, DOK1, DOK3, EGR1, ELK1, GRB2, GRP, JUN, LYN, MTOR, ORAI1, PTEN, STIM1, SYK
